Organism: Rattus norvegicus
Source: Alliance of Genome Resources disease annotations
Evidence codes: IEA electronic annotation

Associated genes (1):
- Eftud2 (elongation factor Tu GTP binding domain containing 2): implicated via orthology, IEA based on EFTUD2 (Hsa), Eftud2 (Mmu), SNU114 (Sce), eftud2 (Dre)

Disease: mandibulofacial dysostosis, Guion-Almeida type
A syndrome characterized by progressive microcephaly, micrognathia, microtia, dysplastic ears, preauricular skin tags, speech delay, significant developmental delay, midface and malar hypoplasia.
Identifier: DOID:0080196
Synonyms: growth and mental retardation, mandibulofacial dysostosis, microcephaly, and cleft palate; mandibulofacial dysostosis-microcephaly syndrome; mandibulofacial dysostosis with microcephaly; MFDGA; MFDM; MFDM syndrome
Parent terms: is a autosomal dominant disease; is a intellectual disability; is a microcephaly; is a syndrome; is a Mandibulofacial Dysostosis
